Organism: Mus musculus
Source: CellMarker 2.0
Tissue: Carotid artery
Condition: normal

Marker genes (1):
- Itk (IL2 inducible T cell kinase): experiment (PMID 33326796)

Cell type: T cell, Carotid artery
Cell Ontology: CL:0000084
Papers: Endothelial Reprogramming by Disturbed Flow Revealed by Single-Cell RNA and Chromatin Accessibility Study. Cell reports 2020 (PMID 33326796)
